# Regulation of Viral Entry Into Host Cell (GO:0046596)

Organism: Homo sapiens
Source: Enrichr library GO Biological Process 2026
Set type: genes annotated to a Gene Ontology biological process
Resource: http://www.geneontology.org/

Genes (17):
ACP2, BSG, FURIN, HMGB1, HS3ST5, LGALS1, LGALS9, NECTIN2, P4HB, SMPD1, TMPRSS2, TMPRSS4, TRIM11, TRIM25, TRIM38, TRIM5, TRIM62
